Organism: Rattus norvegicus
Source: Rat Genome Database, Mammalian Phenotype annotations

Genes whose perturbation gives this phenotype (1):
- Ifnar1 (interferon alpha and beta receptor subunit 1): PMID:27999109

Phenotype: decreased susceptibility to autoimmune diabetes
reduced likelihood that an organism will develop inflammatory pancreatic disease resulting from the body attacking and destroying the insulin-producing beta islet cells of the pancreas
Identifier: MP:0004804
Synonyms: increased resistance to autoimmune diabetes; reduced susceptibility to autoimmune diabetes
Parent terms: is a decreased susceptibility to autoimmune disorder
